Organism: Danio rerio
Source: singleCellBase
Tissue: Retina

Markers, PMID 33004674 (4):
mbpa, mbpb, olig1, olig2

Cell type: Oligodendrocytes, Retina
Papers: Gene regulatory networks controlling vertebrate retinal regeneration
